miR-205-5p
Mus musculus, TargetScan Mouse

Method: predicted from conserved seed matches in 3' UTRs; 8mer sites are usually the strongest, then 7mer-m8 and 7mer-A1

Predicted targets whose best site is 7mer-1a (130):
Lst1, Akap11, Zfp518b, Kat7, Rab14, Ppp3r1, Chmp7, Lysmd4, Dock11, Bcl6, Aff1, Rragd, Taco1, Strbp, 5730596B20Rik, Ppp4r1, Ankfn1, Fbxl3, Tnrc6b, Arfgef1, Hs2st1, Cmtm4, Slamf1, Rab8b, Sox7,
Flad1, Gins3, Eva1c, Cenpe, Lrp6, Slc24a2, Ank2, Zfr, Fam120a, Tasor, Tomm70a, Tial1, Pard6b, 1700024G13Rik, Secisbp2l, C130026L21Rik, Sprr2a1, Prdm16, Cops7b, Trim24, Mbtd1, Las1l, Map3k9, Mbnl3, Unc5d,
Cpsf6, Aebp2, Grb10, Ndufaf7, Acy3, Mtx2, Rara, Ccdc43, B4galt4, Nutf2, Ext1, Slc4a4, Ube2d2a, Zeb2, Bmper, Zmym4, Cdon, Spry1, Slc7a11, Tnr, Hdx, Bambi, C8b, Stk3, Hnrnph3,
Smim14, Irf2bpl, Chd2, Arhgap4, Pex19, Cdk5rap2, Zhx3, Mier3, Ereg, Septin12, Dlk2, Tti1, Tram2, Luc7l3, Ppp1r3a, Nr3c2, Sprr2a2, Itga5, Immt, Ubfd1, Nsun5, Tm9sf2, Elavl4, Depdc5, Usp48,
Ube2e3, Naa10, Wdtc1, Fgfrl1, Trpm6, Cirsr, Elf1, Pbx1, Cyp2d37-ps, Bbof1, Mprip, Txnrd1, Smad1, Kazn, Hmgb1, Hnrnpk, Ar, Bmf, Ddx52, Shroom1, Appbp2, Smad5, Nr6a1, Brinp3, Iqcb1,
Ran, Prkcz, Eif4e, Psd3, Snn

Predicted targets whose best site is 7mer-m8 (128):
A930016O22Rik Abhd17b Actb Alx4 Amot Angpt2 Arhgap35 Armc1 Atp7a B4galt6 Canx Caps2 Casd1 Ccdc93 Cep97 Cldn8 Coxfa4 Csnk1a1 Csnk2a1 Ddx1 Ddx39a Ddx5 Ddx6 Dgcr8 Dip2b
Dmxl1 Dsc1 E2f1 Emx2 Epb41l4b Eps8 Ergic1 Errfi1 Etf1 Fat3 Fgf14 Gabrg2 Galnt3 Ggcx Glis3 Gpm6a Gpr45 Gtf3c2 Hnrnpr Hoxd4 Il1r1 Ipo7 Ippk Ivns1abp Jade1
Jph4 Kif26b Klf12 Lims2 Lratd2 Lrrc58 Lsamp Magi1 Magi3 Map3k2 Micu3 Mid1ip1 Mindy4 Mtmr4 Myo5b Ncoa1 Nfat5 Nfib Npr2 P2ry1 Pafah1b1 Phyhipl Pikfyve Pja2 Plagl2
Plet1 Prox1 Ptgfr Ptprg Rab11fip2 Ralgapb Rbfox3 Rbm47 Rfx7 Ripk1 S1pr1 Sall4 Scn2a Seh1l Selenot Senp2 Septin11 Septin3 Sgms1 Siah1a Slc25a44 Slc30a7 Slc71a2 Slk Smim1
Spopl Srgap1 St6galnac3 Tbcel Tcp11l2 Tead1 Tlcd5 Tlk1 Tm9sf3 Tmem236 Tnpo1 Tnrc6c Trps1 Tsc22d1 Ube2n Ubiad1 Usp7 Vasn Wwc1 Wwc2 Xirp2 Xpo4 Yes1 Zcchc18 Zfp597
Zfp609 Zfp800 Zmiz1

Predicted targets whose best site is 8mer (226):
1110032F04Rik, Aak1, Abcd1, Ablim1, Acsl1, Adamts9, Afdn, Agps, Ap1g1, Aplnr, Apold1, Arhgef38, Awat1, Bicc1, Bpifb4, Btbd3, Ca8, Cadm1, Calcrl, Calu, Camkk1, Camsap2, Cbfa2t3, Ccnj, Ccr3,
Cdc27, Cdc42bpb, Cdh11, Cep170, Cerkl, Chn1, Chst7, Cimap1c, Cldn11, Clock, Clpb, Cltc, Col16a1, Cpeb2, Crebrf, Crtc2, Csf1, Csrnp3, Ctnna3, Ctps2, Ctsl, D1Pas1, Dcaf10, Dlg2, Dmxl2,
Dnajc25, Dok4, Dusp7, Enc1, Epb41, Erbb3, Erbb4, Esrrg, Etnk1, Exoc4, Ezr, Fa2h, Fbxo22, Ffar1, Fgf6, Frk, Gab2, Gata3, Gcm1, Gm10797, Gng12, Golm2, Gpc6, Gpr161, Gpx3,
Gxylt1, Hdhd2, Herc3, Hif1an, Hipk3, Hoxd13, Hs3st1, Hsd17b11, Hsf5, Hspa13, Hycc1, Hykk, Il15, Inhba, Inppl1, Itgb3bp, Itpripl2, Kcnh5, Kdm4b, Kif1b, Klf7, Klf9, Klhl15, Klhl31, Kmt2a,
Ksr1, Ky, Lamc1, Larp1, Lcor, Leng9, Lhfpl2, Lin9, Lpar1, Lpcat1, Lrch3, Lrp1, Lrrk2, Magi2, Map3k13, Marcks, Med1, Mfng, Mga, Mgrn1, Mical2, Mmd, Mob3b, Mosmo, Msi2,
Mtfr1l, Naa11, Naa25, Nacc2, Naif1, Nalf1, Nalf2, Ngfr, Nhs, Nhsl2, Nlgn3, Nnmt, Ntng1, Ntrk3, Nufip2, Nxph1, Oprl1, Or10g3, Pax9, Pcsk5, Pde3b, Pdk3, Pet117, Phc2, Phldb2,
Piezo1, Pkd2l2, Pla2g6, Plcb1, Pnn, Pou2f1, Pou3f2, Prkce, Ptprm, Ptx3, Purg, Rab11fip1, Rab30, Rab9b, Rap2b, Rbck1, Rbms1, Rbmx, Rbpms2, Rcbtb1, Rd3, Rgs8, Rlig1, Rnd3, Rnf130,
Rnf157, Rnf183, Rora, Rps6ka3, Rtn3, Runx2, Satb2, Sbf2, Scmh1, Sdccag8, Septin4, Serpinb2, Sertad2, Sh2d4a, Sipa1l1, Slc19a2, Slc35a1, Slc35b3, Slc36a3, Slc7a8, Snx27, Sorbs1, Sp4, Ssbp3, St6galnac5,
Stk10, Stoml2, Stxbp6, Susd1, Taok1, Tbck, Tent4b, Tgfa, Tigd2, Tln2, Tmem255a, Tmprss11e, Trak2, Trp53bp2, Trp53inp1, Ttc28, Tyw2, Vegfa, Zbtb20, Zcchc14, Zdhhc9, Zeb1, Zfp57, Zfp775, Zfp830,
Zfyve16
